# Integrin alpha3-beta1 complex

Organism: Homo sapiens
Source: Enrichr library Jensen COMPARTMENTS
Set type: proteins located in a subcellular compartment
Resource: http://compartments.jensenlab.org/

Genes (112):
AKT1, BCAM, BMERB1, BSG, CD151, CD2, CD34, CD37, CD44, CD47, CD53, CD58, CD63, CD81, CD82, CD9, CDC42, CDH1, CSF2, CTTN, CXCL8, DIAPH2, DLX5, EGF, FCGR3A,
FCGR3B, FUT8, FYN, GABBR2, HBEGF, HSA-MIR-106A-5P, HSA-MIR-15A-5P, HSA-MIR-20A-5P, HSA-MIR-20B-5P, HSA-MIR-30A-5P, HSA-MIR-30B-5P, HSA-MIR-30D-5P, HSA-MIR-30E-5P, ICAM1, ICAM2, ICAM3, IGBP1, IGSF8, ILK, ITGA1, ITGA2, ITGA3, ITGA4, ITGA5, ITGA6,
ITGAL, ITGAM, ITGAV, ITGAX, ITGB1, ITGB2, IVL, KLC2, KLC3, LAMA1, LAMA3, LAMA5, LGALS3, LGALS8, LIF, LRP8, MAP3K7, MGAT5, MMP10, MMP14, MMP2, MMP9, NAA10, NCAM1, NID1,
NLRP11, NPHS1, PHYH, PLAU, PLAUR, PTGFRN, PTK2, PXN, RALGDS, RBM14, RELN, RHOA, RNF217-AS1, SACS, SDC1, SELE, SELL, SRC, ST6GAL1, SYTL1, TAB2, TFDP3, TGFB1, THBS1, TIMP2,
TNF, TP53INP2, TSPAN1, TSPAN4, TSPAN8, VCAM1, VCL, VLDLR, VTN, WNT7B, ZNF354B, ZYX
